GO term: presynaptic endosome
Species: Rattus norvegicus
Database: Gene Ontology annotations
Description: An endosome present in the presynapse that fuses with endocytic vesicles arising in the presynaptic endocytic zone. This organelle is believed to be involved in regeneration of synaptic vesicles.
Identifier: GO:0098830
Parent terms: is a endosome; part of presynapse
Child terms with annotated genes: presynaptic endosome membrane (2)
Aspect: cellular component
Evidence codes: EXP inferred from experiment; IBA biological aspect of ancestor; IDA direct assay; IEA electronic annotation; IMP mutant phenotype; ISO sequence orthology; NAS non-traceable author statement

Genes annotated directly (11):
- Rab7a (RAB7A, member RAS oncogene family): is active in, IDA (part of hippocampal formation) PMID:29950309; IDA (part of hippocampal formation) PMID:31074746; IMP (part of hippocampal formation) PMID:31074746; NAS (part of hippocampal formation) PMID:31074746
- Rab5a (RAB5A, member RAS oncogene family): is active in, IDA (part of hippocampal formation) PMID:31074746; IMP (part of hippocampal formation) PMID:31074746
- Snx4 (sorting nexin 4): is active in, IEA; ISO
- Ap3d1 (adaptor related protein complex 3 subunit delta 1): is active in, IBA; IEA; ISO
- Eea1 (early endosome antigen 1): is active in, IDA (part of hippocampal formation) PMID:31074746; IMP (part of hippocampal formation) PMID:31074746
- Rab11a (RAB11a, member RAS oncogene family): is active in, EXP (part of cerebellum) PMID:30301801; IDA (part of cerebellum) PMID:30301801; IMP (part of cerebellum) PMID:30301801
- Vac14 (VAC14 component of PIKFYVE complex): is active in, IEA; ISO
- Rab5al1 (Rab5a, member RAS oncogene family-like 1): is active in, IDA (part of hippocampal formation) PMID:31074746; IMP (part of hippocampal formation) PMID:31074746
- Ctsd (cathepsin D): is active in, IDA (part of GABA-ergic synapse; part of hippocampal formation) PMID:31340140
- Rabgef1 (RAB guanine nucleotide exchange factor 1): is active in, IDA (part of hippocampal formation) PMID:31074746; IMP (part of hippocampal formation) PMID:31074746
- Pik3c3 (phosphatidylinositol 3-kinase, catalytic subunit type 3): is active in, IEA; ISO

Further genes annotated to more specific terms (2):
- Vamp4 (vesicle-associated membrane protein 4)
- Vti1b (vesicle transport through interaction with t-SNAREs 1B)
